Organism: Homo sapiens
Source: miEAA, HMDD precursor

microRNAs (1):
hsa-mir-95

microRNA set: Mucosulfatidosis
